Signature: Breast_Sotiriou06_242genes
Species: Homo sapiens
Database: GeneSigDB
Description: The breast cancer grade gene EXTENDED list used to calculate the gene expression grade index (ggi). A high ggi corresponds to a high grade and vice versa. extended GGI
Tissue: Breast
Study organism: Human
Platform: affy_U133A
Source paper: PMID 16478745, SuppTable11

Genes (205):
AASS AC012318.1 AC026271.3 AKAP11 APOBEC3B ARHGEF12 ARHGEF40 ASPM AURKA AURKB BBOF1 BBS1 BIRC5 BLM BOLA2 BUB1 BUB1B BYSL CASP9 CCNA2 CCNB1 CCNB2 CCNE2 CCT5 CDC20
CDC25A CDC45 CDCA3 CDCA8 CDK1 CDK2 CDKN3 CENPA CENPE CENPF CENPI CENPN CENPU CEP55 CFAP69 CHEK1 CIRBP CKS2 CMC2 COX7B CRTC3 CRY2 CTDSP1 CX3CR1 CYBRD1
DDX39A DEAF1 DIXDC1 DLGAP5 DNAJC9 DONSON DSCC1 DSN1 DYNC2H1 DZANK1 E2F1 E2F8 ECHDC2 ECT2 ELOC ESPL1 EXO1 EZH2 FBXO16 FBXO5 FEN1 FOS FOXM1 FRY GFOD3P
GINS1 GMPS GTPBP4 GTSE1 H2AZ1 H2AZ2 H4C2 HCCS HJURP HMCES HMGB3 HMMR IFT46 IFT88 ITCH JHY JMJD6 JPT1 KIF11 KIF13B KIF14 KIF15 KIF20A KIF2C KIF4A
KIFC1 KPNA2 LAGE3 LAMB2 LMNB1 LTBP3 MAD2L1 MARCHF8 MARS1 MCM10 MCM2 MCM3 MCM4 MCM6 MELK MIS18A MKI67 MPHOSPH8 MRPL15 MRPS17 MYBL2 NBR1 NCAPG NCAPG2 NCAPH
NDC80 NEK2 NF1 NME1-NME2 NME5 NUDT1 NUP93 NUSAP1 NYNRIN OIP5 ORMDL2 PARPBP PDSS1 PFDN6 PIGV PIMREG PKMYT1 PLK1 POLQ POLR2K PRC1 PSMA7 PSMD12 PTTG1 PTTG3P
QPRT RAB5IF RACGAP1 RAD51 RAD54B RFC4 RGPD6 RNASE4 RNASEH2A RP11-317N8.2 RP11-700P18.1 RRM2 RUNX1 SESN1 SHMT2 SIRT3 SLC24A1 SLC25A10 SLC52A2 SLC7A5 SMARCA2 SNRPC SNRPF SNX1 SPAG5
STARD13 STAT5B STIL STIP1 STMN1 SYNC TACC3 TBC1D17 TIMELESS TIMM10 TMPO TOMM70 TOP2A TPT1 TPX2 TRIP13 TROAP TTK TUBA1A TUBA1B TUBA1C TXN TXNRD1 UBE2C UBE2N
VRK1 WDR19 ZFP2 ZNF862 ZWINT
